GO term: chylomicron remnant clearance
Species: Sus scrofa
Database: Gene Ontology annotations
Description: The process in which a chylomicron remnant is removed from the blood via receptor-mediated endocytosis into liver cells and its constituent parts degraded.
Identifier: GO:0034382
Parent terms: is a triglyceride-rich lipoprotein particle clearance
Aspect: biological process
Evidence codes: IBA biological aspect of ancestor; IEA electronic annotation; ISS sequence or structural similarity

Genes annotated directly (3):
- APOC2 (apolipoprotein C2): involved in, IBA
- APOC3 (apolipoprotein C3): involved in, IEA
- APOE (apolipoprotein E): involved in, IEA; ISS
